Diamond-Blackfan anemia 6
Homo sapiens, Rat Genome Database disease ontology annotations

A Diamond-Blackfan anemia that has material basis in heterozygous mutation in the RPL5 gene on chromosome 1p22.1.

Identifier: DOID:0111879
Synonyms: Aase Smith Syndrome 2; Aase-Smith syndrome II; anemia and triphalangeal thumbs; congenital anemia and triphalangeal thumbs; DBA6; hypoplastic anemia-triphalangeal thumbs, Aase-Smith type
Parent terms: is a autosomal dominant disease; is a Diamond-Blackfan anemia
Evidence codes: IAGP association of genotype and phenotype; ISS sequence or structural similarity

Genes annotated directly (1):
- RPL5 (ribosomal protein L5): IAGP from ClinVar; IAGP from OMIM; IAGP from ClinVar PMID:16199547; 9 more
